microRNA set: Signaling pathways regulating pluripotency of stem cells
Species: Rattus norvegicus
Database: miEAA, KEGG mature

microRNAs (31):
rno-let-7a-5p rno-miR-1-3p rno-miR-124-3p rno-miR-128-3p rno-miR-130a-3p rno-miR-135a-5p rno-miR-146a-5p rno-miR-146b-5p rno-miR-17-5p rno-miR-18a-5p rno-miR-19b-3p rno-miR-200a-3p rno-miR-206-3p rno-miR-214-3p rno-miR-24-3p rno-miR-290 rno-miR-29a-3p rno-miR-30a-5p rno-miR-30b-5p rno-miR-30c-1-3p rno-miR-30c-5p rno-miR-30e-5p rno-miR-31a-5p rno-miR-320-3p rno-miR-350
rno-miR-378a-3p rno-miR-382-5p rno-miR-384-5p rno-miR-494-3p rno-miR-98-5p rno-miR-99a-5p
